# E2F1 (E2F transcription factor 1) (part 5 of 8)

Organism: Homo sapiens
Source: UniBind robust binding sites
Method: ChIP-seq peaks with a well-placed motif match, within 1000 bases of a transcription start site; from most of the collection's experiments

Genes with a site, most supported first, continued:
SVIL-AS1, LOC105376473, MTPAP, RASSF4, TMEM72-AS1, AL353801.3, TIMM23B-AGAP6, TIMM23B, PARG, RTKN2, DDIT4, CAMK2G, ENSG00000235924, PRXL2A, NRG3, AL096706.1, MINPP1, ENSG00000286445, MARVELD1, DNMBP, GPAM, ATRNL1, SEC23IP, FGFR2, CTBP2,
DOCK1, BNIP3, LOC124906938, BRSK2, SLC67A1, CARS1, AC108448.3, TRIM3, CTR9, GALNT18, MICAL2, PLEKHA7, ENSG00000290957, TMEM86A, ABTB2, SLC35C1, DGKZ, AMBRA1, MRPL16, TMEM132A, SYT7, DAGLA, LINC02733, TMEM223, MIR6514,
PLAAT3, PLCB3, MIR7155, NRXN2, PPP2R5B, ENSG00000278144, MUS81, ENSG00000289560, BRMS1, CTSF, TMEM134, ENSG00000289908, LRP5, LAMTOR1, CAPN5, CLNS1A, NARS2, CCDC90B, ENSG00000255234, TMEM126A, PRSS23, CWC15, KDM4D, TMEM123-DT, DCUN1D5,
AASDHPPT, KBTBD3, SCN4B, MPZL2, ENSG00000280032, TMEM25, TTC36-AS1, DPAGT1, ENSG00000289124, NLRX1, OAF, BARX2, KDM5A, FBXL14, ITFG2, ENSG00000258325, PTMS, FAM66C, YBX3, ETV6, FAM234B, ITPR2, PTHLH, RESF1, ENSG00000255760,
SLC2A13, AC006197.2, SCAF11, ENSG00000289046, AMIGO2, VDR, AC121338.2, CACNB3, PRPF40B, ACVR1B, TNS2, ENSG00000273046, ENSG00000144785, CNPY2, BAZ2A, AGAP2-AS1, FAABTP, TMTC2, UTP20, CKAP4, PWP1, GIT2, RPL6, PLBD2, MED13L,
HRK, PXN, CDK2AP1, NCOR2, STX2, ZMYM2, GSX1, FOXO1, AL162713.1, RUBCNL, EBPL, SPRYD7, NEK3, MRPS31P5, ENSG00000250299, ENSG00000273784, UCHL3, ENSG00000261553, KCTD12, AL354811.1, LIG4, METTL17, SLC22A17, AP1G2, DHRS4,
DHRS4-AS1, CIDEB, LTB4R, LTB4R2, NFATC4, CFL2, MIPOL1, CDKL1, AL359397.1, ENSG00000258537, FERMT2, AL352979.4, ARMH4, TIMM9, KIAA0586, HIF1A-AS3, ENSG00000275630, DCAF4, MIDEAS-AS1, ABCD4, VASH1, ENSG00000258569, ENSG00000258743, TC2N, ITPK1,
CLMN, LINC02292, PPP2R5C, MOK, CEP170B, TJP1, SPINT1, SPINT1-AS1, DLL4, B2M, PATL2, TRIM69, LOC105370802, SLC27A2, ONECUT1, RSL24D1, RNF111, RORA, CSNK1G1, LOXL1-AS1, AC090826.2, SEMA7A, SIN3A, SNUPN, ENSG00000260235,
ABHD17C, ZSCAN2, WDR73, ZNF592, ENSG00000279708, MIR9-3, CRTC3, FAM174B, LUNAR1, SYNM, ENSG00000259475, LINS1, ASB7, TARS3, NPRL3, AL023881.1, PIGQ, STUB1, FBXL16, SSTR5, SSTR5-AS1, AMDHD2, PDPK1, ELOB, AC092117.1,
ADCY9, UBALD1, USP7, SNN, SNX29, NPIPB2, MRTFB, PARN, BFAR, RRN3, ENSG00000260735, ENSG00000262587, LCMT1P1, ZKSCAN2, ZKSCAN2-DT, AC133550.3, PPP4C, CORO1A, ENSG00000261416, SMG1P5, ZNF843, ZNF267, ENSG00000260281, ZNF423, MPHOSPH10P1,
ENSG00000261804, AKTIP, IRX5, ENSG00000289307, MT1F, NLRC5, CPNE2, ENSG00000260148, USB1, ZNF319, AC010542.4, CMTM4, E2F4, PLEKHG4, PSMB10, ESRP2, PLA2G15, PDPR, ENSG00000260537, MTSS2, ATXN1L, ZNF821, ZFHX3, ATMIN, ENSG00000260213,
CMIP, MEAK7, USP10, CRISPLD2, ZNF276, TUBB3, AC092143.2, ABR, RILP, CAMKK1, MYBBP1A, ZMYND15, CXCL16, ENSG00000279641, PLSCR3, TMEM102, ENSG00000288748, ENSG00000288929, USP43, AC118755.2, ARHGAP44, ARHGAP44-AS1, PIGL, PRPSAP2, AC124066.1,
SPECC1-DT, LINC03146, SLC46A1, AC015917.2, TEFM, PEX12, AC243571.2, DDX52, SRCIN1, EPOP, CISD3, RPL19, ENSG00000287644, KAT2A, NAGLU, ENSG00000266929, PSME3, ENSG00000267340, LOC124904138, ETV4, MPP3, MPP2, TMEM101, ENSG00000288877, WNT3,
SP6, PHB1, NXPH3, PPP1R9B, EPN3, UTP18, VEZF1, ENSG00000280233, HEATR6, ENSG00000267416, LINC02875, DCAF7, ENSG00000288894, POLG2, AXIN2, PRKCA, ENSG00000237854, LOC124904048, ENSG00000291214, TTYH2, MGC16275, JPT1, MGAT5B, TMC6, CYTH1,
CBX2, RPTOR, ENSG00000289764, CHMP6, CSNK1D, ENSG00000287737, ENSG00000279613, RAB31, GREB1L, RNF125, ENSG00000263917, DTNA, ZNF24, ZNF396, LINC01902, ARK2C, NARS1, ATP8B1, SEC11C, ZCCHC2, DSEL, DSEL-AS1, C2CD4C, ENSG00000267036, PLK5,
AC027307.1, UQCR11, ENSG00000267059, GNG7, ENSG00000288906, NCLN, MFSD12, AC005786.2, HMG20B, TBXA2R, CACTIN-AS1, ZBTB7A, TRAPPC5, MIR4999, ZNF559, ZNF559-ZNF177, MIR4322, ZNF627, ZNF136, ZNF563, FBXW9, MAST1, DNASE2, AC020934.2, ENSG00000267519,
GIPC1, AKAP8L, FAM32A, NR2F6, ZNF675, C19orf12, ENSG00000289030, ANKRD27, RGS9BP, RHPN2, GARRE1, GPI, PDCD2L, GRAMD1A, ENSG00000269303, KMT2B, APLP1, ZNF529, ZNF529-AS1, ZNF585B, ZNF793, ZNF793-AS1, YIF1B, AC005625.1, SUPT5H,
MAP3K10, LTBP4, ZNF284, RTN2, PPM1N, ENSG00000279161, DACT3, DACT3-AS1, DHX34, ENSG00000288827, AC022154.1, TRPM4, ENSG00000287001, CTU1, ZNF649, ZNF614, ZNF610, ZNF320, ZNF813, ZNF581, ZNF582, ZNF582-DT, ZNF71, ZIM2-AS1, ZNF773,
TPRG1LP1, ZNF418, FLJ33534, CIMIP5, LPIN1, MYCN, ATAD2B, WDCP, ADCY3, EHD3, ENSG00000271443, THADA, EPCAM, SPTBN1, MTIF2, LOC100129434, BCL11A, PAPOLG, VPS54, LGALSL, ENSG00000223935, SPRED2, ENSG00000226819, PROKR1, SNRNP27,
TGFA, VAX2, ENSG00000277764, TEX261, LOC105374796, ENSG00000258881, RTKN, HK2, HK2-DT, GGCX, VAMP8, ANKRD36BP2, NEURL3, CHST10, TSLIG2, ENSG00000272994, CHCHD5, ACVR2A, RND3, ACVR1C, BBS5, ENSG00000251569, GPR155, ENSG00000226853, AGPS,
AGPS-DT, FKBP7, ENSG00000236153, DNAH7, FTCDNL1, C2orf69, LOC101927687, STRADB, TRAK2, BMPR2, ENSG00000289490, AC080075.1, STK16, GLB1L, MIR153-1, DNPEP, ITM2C, ENSG00000289018, GIGYF2, GBX2, LRRFIP1, NDUFA10, RBCK1, CSNK2A1, PLCB4,
ISM1, ESF1, NDUFAF5, KIF16B, CST3, ENSG00000277112, ENSG00000290900, COMMD7, ENSG00000285382, AL035420.3, DLGAP4, PKIG, ARFGEF2, RBM38, MTG2, ENSG00000289537, EEF1A2, NRIP1, APP, CCT8, MX1, CSTB, ENSG00000288885, PPM1F, ZDHHC8BP,
TPST2, PES1, SLC35E4, LARGE1, HMOX1, KCTD17, MICALL1, POLR2F, C22orf23, ENSG00000291015, APOBEC3B, SMDT1, RTL6, WNT7B, TTC38, GTSE1, GTSE1-DT, PLXNB2, CNTN4, ENSG00000288831, PRRT3, ENSG00000272410, SH3BP5, THRB, ENSG00000228791,
WDR48, SCN11A, MYRIP, ZBTB47, ENSG00000230084, GASK1A, ZNF852, EXOSC7, MAP4, SLC25A20, USP19, NICN1, ENSG00000283189, DOCK3, MIR4787, ABHD14A-ACY1, ABHD14A, DCP1A, PSMD6, TMF1, ARL6IP5, ENSG00000163602, PDZRN3, ENSG00000278934, ARL6,
RPL24, ENSG00000244119, LINC01990, NDUFB4, AMOTL2, PPP2R3A, MRAS, LRRC78P, PLOD2, MISO1, MLF1, MLF1-DT, SERPINI1, GPR160, TBL1XR1, DNAJC19, SOX2-OT, DCUN1D1, PARL, RPSAP31, ENSG00000283765, AP2M1, C3orf70, CLDN1, HES1,
LOC124909475, ENSG00000289747, LRCH3, RPL35A, PCGF3, NICOL1, RGS12, JAKMIP1, C4orf50, JAKMIP1-DT, WFS1, MRFAP1L1, HS3ST1, TAPT1-AS1, CCDC149, PGCKA1, COMMD8, LOC107986277, ADAMTS3, SOWAHB, MRPL1, CFAP299, HERC5, RAP1GDS1, ENSG00000214559,
ENSG00000289532, DNAJB14, CENPE, BBS12, ENSG00000224786, TLL1, GALNT7-DT, HPGD, ENSG00000251584, TRAPPC11, RWDD4, ACSL1, EXOC3, ENSG00000221990, CEP72, ENSG00000249650, ENSG00000288549, IRX4, ANKRD33B, ANKH, ENSG00000272057, NPR3, SPEF2, SLC1A3, GDNF,
ENSG00000248587, MIR3650, PRKAA1, ENSG00000288911, PELO, ITGA1, NDUFAF2, OCLN, BTF3, ENSG00000272525, ARHGEF28, ENC1, FAM169A, ENSG00000271714, ZBED3, ZBED3-AS1, PDE8B, LYSMD3, ARSK, SKIC3, PAM, SLC25A46, PPIC, ENSG00000249996, PRRC1,
CHSY3, PITX1, AC008406.3, HARS2, HARS1, PCDHGC3, GNPDA1, LARS1, RBM27, RBM27-POU4F3, DPYSL3, FBXO38, ENSG00000247199, HMGXB3, TIGD6, GM2A, CLINT1, ERGIC1, THOC3, CDHR2, ENSG00000246334, TRIM52, ENSG00000248275, CDYL-AS1, NOL7,
ENSG00000261071, CD83, FAM8A1, ENSG00000286885, SOX4, LINC02980, ENSG00000291338, HMGN4, GUSBP2, AL645939.5, POLR1H, POLR1HASP, ENSG00000278773, PPP1R11, NRM, GTF2H4, ENSG00000288473, NFKBIL1, ATP6V1G2, VPS52, RPS18, ZBTB9, ENSG00000274259, DEF6, STK38,
ZFAND3, RRP36, NFKBIE, RUNX2, ENSG00000271857, RCAN2, RCAN2-DT, CDC50A, TMEM30A-DT, ENSG00000111850, CD24, AFG1L, MICAL1, RPF2, SLC60A2, SLC60A2-DT, HEY2-AS1, PTPRK, ENSG00000289190, MED23, ENPP3, ENSG00000223586, LOC124901408, IL20RA, IFNGR1,
RNA5SP221, ULBP3, SNX9, ENSG00000270419, SFT2D1, LOC100289495, LINC01558, RADIL, ENSG00000273084, LINC02983, ANKMY2, ENSG00000105889, HYCC1, MALSU1, ENSG00000225264, DPY19L2P3, MINDY4, ENSG00000237004, ENSG00000287249, BLVRA, POLM, ZMIZ2, GRB10, EGFR, RABGEF1P1,
TMEM248, BUD23, DNAJC30, METTL27, CLIP2, ENSG00000287815, PMS2P3, ELAPOR2, STEAP2, STEAP2-AS1, MOSPD3, GIGYF1, VGF, PLOD3, ZNHIT1, CUX1, DNAJC2, KMT2E, ENSG00000239569, RINT1, ATXN7L1, HBP1, CTTNBP2, TSPAN12, NDUFA5,
IMPDH1, CCDC136, TSPAN33, PODXL, EPHB6, ZNF425, RN7SL521P, ZNF746, CLN8, CLN8-AS1, KBTBD11-OT1, PRAG1, PPP1R3B, ENSG00000269954, LOC729732, ENSG00000284613, SLC7A2, SH2D4A, EBF2, NRG1, TTI2, SNORD13, ANK1, ENSG00000271938, POLB,
ATP6V1H, XKR4-AS1, C8orf34, C8orf34-AS1, HNF4G, PKIA, CHMP4C, WWP1-AS1, ENSG00000253553, MIR378D2HG, MIR378D2, CPQ, KCNS2, VPS13B, VPS13B-DT, ENSG00000253395, NACA4P, TRPS1, ZHX2, NSMCE2, WASHC5, LOC124902026, KHDRBS3, AC040914.1, SLC45A4,
PTP4A3, EPPK1, EXOSC4, AC109322.1, ENSG00000290230, ARHGAP39, C8orf33, VLDLR-AS1, SLC1A1, PLPP6, GLDC, MAHAC, LINC02851, ELAVL2, SMU1, MYORG, GALT, ENSG00000258728, UNC13B, ENSG00000184523, ZNG1E, PIP5K1B, APBA1, AL162412.1, TMC1,
PRUNE2, GNAQ, FRMD3, GKAP1, LOC124900638, CTSL, GADD45G, ZNF484, FAM120A, SLC35D2, XPA, ANKS6, STX17, ENSG00000255145, KIAA1958, ENSG00000230185, ZFP37, BSPRY, NDUFA8, MORN5, AK1, ST6GALNAC6, ST6GALNAC6-1, ENSG00000234771, DNM1,
ENSG00000234705, AL353803.4, FNBP1, FUBP3, MIR548AW, SURF1, SURF2, NACC2, QSOX2, PMPCA, ENTR1, NPDC1, UAP1L1, PLCXD1, CDKL5, SAT1, SAT1-DT, LOC127933115, TMEM47, MID1IP1, AF241728.2, ATP6AP2, ENSG00000231566, PQBP1, TIMM17B,
MAGIX, TSR2, AMER1, AL356317.2, OPHN1, YIPF6, ENSG00000289038, EFNB1, PJA1, EDA, IGBP1, APOOL, ENSG00000281566, TMSB15A, NKRF, ENSG00000289864, RPL39, LOC107985694, MEMO1P4, EOLA2, EOLA2-DT, ENSG00000063587, IDH3G, SSR4, FAM50A,
NOC2L, PLEKHN1, DVL1, FNDC10, ENSG00000286989, PRKCZ-DT, CEP104, DFFB, RNF207, ENSG00000226944, THAP3, VAMP3, PIK3CD, RNU5E-4P, PLOD1, NECAP2, CROCCP3, MICOS10, MICOS10-DT, ENSG00000270136, ENSG00000283234, HMGCL, FUCA1, TMEM50A, TRNP1,
ZBTB8A, NCDN, KIAA0319L, OSCP1, POU3F1, MIR3659HG, BMP8A, MFSD2A, HIVEP3, ZNF691, ZNF691-DT, C1orf210, ARTN, DMAP1, RNU5D-1, SPATA6, TTC39A, TXNDC12, PRKAA2, ROR1, DNAJC6, ENSG00000290094, ST6GALNAC5, AK5, TMEM167B,
TMEM167B-DT, STRIP1, LOC105378895, WNT2B, SRGAP2C, RUMY2, NBPF15, LIX1L-AS1, RBM8A, ENSG00000280778, ENSG00000289565, ENSG00000291242, ACP6, PLEKHO1, ENSG00000289457, GOLPH3L, MLLT11, PI4KB, AL391069.3, AL358472.3, RAB13, ENSG00000285641, GPR161, C1orf220, ENSG00000227141,
ZNF281, TMEM183A, PIK3C2B, NFASC, AC096675.1, RUMY1, SRGAP2, UTP25, BPNT1, FAM89A, PCNX2, ENSG00000251508, SDCCAG8, CEP170, ZNF695, TUBB8, SFMBT2, ENSG00000278982, ECHDC3, CAMK1D, CACNB2, NEBL, ENSG00000231920, PARD3, ZNF37A,
ENSG00000283930, SLC16A9, ADO, AL133551.1, FAM241B, ECD, FAM149B1, SAMD8, DLG5, ATAD1, CFL1P1, CYP26A1, MRPL43, TWNK, SFXN3, C10orf95, SUFU, BORCS7, ENSG00000270316, AL358790.1, CCDC186, MIR2110, VWA2, FHIP2A, WDR11,
WDR11-DT, CHST15, ABRAXAS2, FANK1, PAOX, CYP2E1, PHLDA2, ZNF195, ARFIP2, TIMM10B, ENSG00000283977, SYT9, SWAP70, RRAS2, CALCP, LUZP2, LIN7C, BDNF-AS, FBXO3, LINC02722, LDLRAD3, EXT2, LARGE2, PTPRJ, FOLH1,
WDR74, ENSG00000289058, FAUP4, OVOL1, B4GAT1, B4GAT1-DT, SLC29A2, AP001107.5, PELI3, CCS, CCDC87, SSH3, POLD4, AP003419.2, TESMIN, P4HA3, P4HA3-AS1, KCTD14, ANKRD42, ANKRD42-DT, FZD4, FZD4-DT, FUT4, ARHGAP42, ARHGAP42-AS1,
ARHGAP20, C11orf52, NCAM1-AS2, ENSG00000255239, RN7SL688P, TBCEL, DDX25, PUS3, NFRKB, ENSG00000291189, PHC1, IQSEC3P2, MANSC1, AC008115.1, DDX47, PLEKHA5, PYROXD1, MRPS35, ENSG00000256377, LINC02963, PCED1B, RAPGEF3, ARF3, ENSG00000272822, KRT8,
KRT18, SLC61A1, GDF11, CAND1, LRRIQ1, TSPAN19, TMCC3, AMDHD1, CCDC38, ANKS1B, AC078916.1, NUAK1, ENSG00000258072, GCN1, P2RX7, ENSG00000256742, HIP1R, VPS37B, PITPNM2, DHX37, N4BP2L2, LHFPL6, RGCC, SLC25A30, ENSG00000251015,
ZC3H13, CPB2-AS1, FAM124A, AC001226.1, ABHD13, COL4A2-AS1, MCF2L, MRPL52, ZFHX2, NOVA1, NOVA1-DT, NUBPL, ENSG00000257155, SNX6, INSM2, FRMD6, PSMC6, PELI2, AL138995.1, RTN1, SIX4, PRKCH, WDR89, LOC105370532, AKAP5,
PLEKHH1, PLEKHD1, TTC9, TTC9-DT, ENSG00000259115, DPF3, PSEN1, JDP2, ENSG00000259319, SPATA7, PTPN21, TTC8, FOXN3, FOXN3-AS1, PRIMA1, BDKRB2, ENSG00000258691, MIR203A, MIR203B, TMEM179, INF2, ADSS1, APBA2, AC022613.2, EIF2AK4,
BAHD1, MYO5A, PRTG, C2CD4A, CA12, OAZ2, ANKDD1A, ANP32A, HEXA, HEXA-AS1, ENSG00000260729, LINC02259, ENSG00000275527, CSK, NEIL1, ENSG00000275645, SNX33, ARPIN, ARPIN-AP3S2, VPS33B, VPS33B-DT, AC068831.6, ENSG00000284946, AC106028.2, AC106028.4,
ARRDC4, MRPL28, STUB1-DT, WDR24, Z92544.2, METRN, HAGHL, BAIAP3, PERCC1, ZSCAN10, SEC14L5, ENSG00000260289, HAPSTR1, ERCC4, SYT17, MOSMO, AC092119.3, COG7, LOC124903667, ARHGAP17, AC133552.5, SBK1, LOC124903670, AC145285.3, AC145285.6,
ENSG00000198106, ENSG00000289029, AC026471.3, RUSF1, RUSF1-DT, AC074050.2, CLUHP3, LOC105371240, BRD7, AC007493.2, ADGRG1, RIPOR1, AC027682.6, ST3GAL2, FCSK, ENSG00000260156, ZNRF1, GABARAPL2, MAF, ENSG00000197943, MLYCD, ATP2C2, CLMB, CPNE7, ZNF594,
ZNF594-DT, KCTD11, VAMP2, ENSG00000263620, CENPV, RAI1, SACK1G, NATD1, LINC02693, LYRM9, ENSG00000266202, SEZ6, LOC100287808, PCGF2, JUP, FAM171A2, GJC1, RPRML, ENSG00000291209, ITGB3, ENSG00000259753, NPEPPS, ACSF2, AC005920.1, AC005920.3,
MBTD1, HLF, LOC124904154, TUBD1, RPS6KB1, LOC100996660, AC025048.7, CYB561, AC005332.4, ENSG00000290793, KCNJ2, KCNJ2-AS1, COG1, TRIM47, RNF157, ENSG00000267676, ENDOV, RNF213-AS1, HEXD, OGFOD3, AP002478.2, ENSG00000264714, MC5R, ANKRD20A5P, CYP4F35P,
DSC2, ENSG00000265888, TRAPPC8, AC009831.1, CTIF, RAB27B, TCF4, ATP8B1-AS1, CDH7, SOCS6, HSBP1L1, GAMT, PIP5K1C, APBA3, MATK, YJU2, ENSG00000280247, UBXN6, PRR36, KANK3, ZNF121, UBL5, PDE4A, ENSG00000289985, ZNF442,
ZNF709, ENSG00000269755, JUNB, NACC1, MRI1, C19orf53, AC008686.1, PKN1, NDUFB7, SLC27A1, AC005759.1, FKBP8, ZNF14, ZNF506, ENSG00000267581, ENSG00000289297, ZNF708, ZNF30, ENSG00000270876, ZNF792, USF2, ENSG00000288942, ZFP82, ZNF790-AS1, ZNF585A,
TMEM145, ETHE1, CLPTM1, GEMIN7, NOP53, ZNF114, ENSG00000268186, LIN7B, GARIN5A, EMC10, AC010325.2, ENSG00000267905, SPACA6, ZNF616, ZNF347, ZNF665, LENG9, ZNF805, ZNF419, ENSG00000268107, ZNF587, A1BG-AS1, TRIB2, AC009486.2, MATN3,
TP53I3, HADHA, HADHB, DPYSL5, KRTCAP3, FEZ2, PPM1B, ENSG00000273106, ENSG00000285542, SIX2, RHOQ, ATP6V1E2, FBXO11, LOC100506235, ENSG00000226756, MEIS1, PNO1, DNAAF10, ANXA4, PAIP2B, ENSG00000257800, BOLA3, BOLA3-DT, RMND5A, ENSG00000266931,
ANAPC1P2, ANKRD20A8P, LINC03052, ENSG00000291126, SEMA4C, LIMS1, GCC2-AS1, MALL, AC110769.2, CNTNAP5, CNTNAP5-DT, RAB3GAP1, LYPD6B, MMADHC, MMADHC-DT, ENSG00000280414, ZNF385B, MIR1258, NCKAP1, FSIP2, ENSG00000226747, CASP8, PECR, TMEM169, SMARCAL1,
ENSG00000235042, IGFBP2, MIR375, CFAP65-AS1, EPHA4, AC079834.2, DOCK10, NPPC, ENSG00000289253, NRSN2, SIRPA, SPEF1, SMIM26, ENSG00000284776, DTD1, RIN2, AL121761.1, ENSG00000175170, ENSG00000282870, MCTS2, XKR7, ACTL10, TP53INP2, SRC, CHD6,
UBE2C, TNNC2, SNX21, RAB22A, ENSG00000291067, AL389889.1, LAMA5, AL357033.3, LKAAEAR1, RWDD2B, HUNK, CBR1, ENSG00000289001, BACE2, MIR3197, ENSG00000184012, ABCG1, LRRC3, LRRC3-DT, LSS, MCM3AP-AS1, IL17RA, BID, DGCR5, CLTCL1,
ENSG00000287146, ZNF280B, BCR, BCRP8, ZNF70, SLC2A11, AP000350.5, LRP5L, TFIP11, TFIP11-DT, KREMEN1, MTMR3, LIF, LIF-AS2, SEC14L2, TMEM184B, TPTEP2-CSNK1E, KDELR3, NPTXR, SEPTIN3, TRABD, MAPK8IP2, RABL2B, RPL23AP82, OXTR,
UBE2E2, RARB, ENSG00000223797, TMEM42, MIR564, SETD2, ENSG00000227398, CCDC71, GPX1, MIR6872, PCBP4, ENSG00000272762, RPL29, TKT, CACNA1D, ACTR8, WNT5A, WNT5A-AS1, ENSG00000174840, AC092418.2, FLNB, LINC00960, EPHA6, LOC124909397, ST3GAL6,
ENSG00000239445, TRMT10C, NXPE3, BOC, ARHGAP31, SLC49A4, PODXL2, ENSG00000285600, NPHP3, NPHP3-AS1, NPHP3-ACAD11, EPHB1, ARMC8, SPSB4, PLCH1, SLC33A1, ENSG00000284952, KPNA4, KRT8P12, ZBBX, EIF5A2, AC061708.1, PIK3CA, B3GNT5, ABCC5,
AC131235.3, ABCF3, BCL6-AS1, P3H2, P3H2-AS1, UTS2B, IDUA, ZNF518B, ENSG00000287154, ATP8A1, ENSG00000260519, ERVMER34-1, EXOC1, EPHA5, EPHA5-AS1, HPSE, NKX6-1, WDFY3-AS2, WDFY3, MAPK10, PTPN13, AC131944.1, ADH5, LOC100507053, MTTP,
TRMT10A, ZNF827, TMEM184C, ENSG00000251298, TMEM154, TMEM131L, CTSO, FAM218A, STOX2, AC099343.2, SLC12A7, ENSG00000249116, SRD5A1, CTNND2, RETREG1, RETREG1-AS1, AC022113.1, SUB1, CPLANE1, CPLANE1-AS1, OSMR, ENSG00000249740, DAB2, ENSG00000289699, ENSG00000286656,
ENSG00000289206, ENSG00000177738, ENSG00000251131, PARP8, ENSG00000289056, GPX8, ERCC8, GCNT4, SV2C, ENSG00000248127, F2R, ENSG00000225407, MEF2C, MEF2C-AS1, ELL2, CCDC112, PRR16, P4HA2, C5orf15, SLC25A48, DNAJC18, AC008438.2, RELL2, HDAC3, AFAP1L1,
CSNK1A1, ARHGEF37, PPARGC1B, KCNIP1, KCNIP1-AS1, CPLX2, SNCB, EIF4E1B, ZNF354B, RASGEF1C, RACK1, RNF144B, NRSN1, MIR3143, HLA-F-AS1, ENSG00000227758, ENSG00000273340, AL645939.4, DDR1, PSORS1C1, PPT2, ILRUN, ILRUN-AS1, ZFAND3-DT, LRFN2,
GNMT, LRRC73, HSP90AB1, CLIC5, BAG2, ENSG00000226803, LINC00680, LOC101927293, ENSG00000283352, DDX43, OOEP, EPHA7, UFL1, ENSG00000233797, POU3F2, AL356859.1, FOXO3, ARFGEF3, FUCA2, SASH1, EZR-AS1, AFDN, AL354892.1, LINC00574, GPER1,
TMEM184A, BZW2, SNHG26, SNX10, EPDR1, LOC100422519, ENSG00000233225, MPLKIP, SUGCT, ADCY1, TNS3, ZNF713, ENSG00000249773, ENSG00000223559, ZNF273, VKORC1L1, MLXIPL, CLDN3, GTF2IRD1, STEAP1, CFAP69, ENSG00000289836, ENSG00000231170, SMURF1, ZKSCAN1,
PPP1R35, PPP1R35-AS1, ENSG00000232445, ORAI2, FEZF1, FEZF1-AS1, KIAA1549, UBN2, TMUB1, DYNC2I1, ARHGEF10, GS1-24F4.2, XKR5, FAM86B3P, ENSG00000248538, MTMR9, AF131216.4, TDH-AS1, CTSB, ZDHHC2, LOC105379321, TNFRSF10B-AS1, NKX3-1, ADRA1A, EPHX2,
ELP3, RBPMS, RBPMS-AS1, ADGRA2, BRF2, AP3M2, AC103724.3, ZNF704, GEM, RPL30, ENSG00000288752, SLC25A32, DCAF13, ENSG00000272384, ASTILCS, JRK, LYNX1, MROH6, EEF1D, TIGD5, SACK1H, IQANK1, MIR4664, ZNF252P-AS1, ZNF252P,
DMAC1, IFT74-AS1, RIGI, CREB3, TLN1, MIR6853, IGFBPL1, FRMD3-AS1, AL353743.2, KIF27P2, GOLM1, GAS1RR, PTCH1, TMOD1, PALM2AKAP2, GSN, GGTA1, PBX3, CERCAM, ENSG00000288956, FAM78A, POMT1, RPL7A, SLC2A6, BRD3OS,
RXRA, OLFM1, ENSG00000273066, ARRDC1, ENSG00000283411, ARSD, TBL1X, SYAP1, PPEF1, BCOR, OTUD5, ENSG00000288908, ENSG00000289245, PLP2, CLCN5, MAGED1, AR, CITED1, PHKA1, TCEAL9, ENSG00000288597, LONRF3, SEPTIN6, ENSG00000101883, NKAPP1,
OCRL, GPC4, GPC3, NAA10, IRAK1, MIR718, UBL4A, FAM3A, FAM41C, ENSG00000272438, RNF223, UBE2J2, GFOD3P, TAS1R1, CASZ1, PADI2, ARHGEF10L, HSPG2, ELOA, LINC01778, ADGRB2, KPNA6, ENSG00000278966, AGO4, STK40,
MACF1, HPCAL4, B4GALT2, MOB3C, FOXD2-AS1, OSBPL9, ENSG00000224680, GLIS1, NDC1, CDCP2, ENSG00000288804, ENSG00000286758, DBT, ENSG00000230287, VAV3, TAF13, RHOC, AL157904.1, NBPF8, ENSG00000233586, AC246785.3, CERS2, TDRKH, TDRKH-AS1, C2CD4D,
CHRNB2, LOC107985206, EFNA1, MTX1, GLMP, TOMM40L, PCP4L1, KLHL20, INAVA, SHISA4, ELF3, GOLT1A, PFKFB2, RPS6KC1, LINC01703, ENSG00000270598, OBSCN-AS1, SPRTN, EXOC8, AL732292.2, ENSG00000229291, AKT3, DIP2C, AL355501.1, ALOX5,
GHITM, KLLN, MLDHR, MORN4, TRUB1, HTRA1, BCCIP, UROS, PTPRE, ENSG00000235010, ENSG00000232903, LINC01168, B4GALNT4, PKP3, LRRC56, EPS8L2, KRTAP5-AS1, CD81, CD81-AS1, CDKN1C, FAM86GP, USP47, ANO3, ENSG00000254819, C11orf91,
NAT10, SLC1A2, SLC1A2-AS2, ALKBH3, ENSG00000246250, LRP4, GLYATL1-AS1, CCDC86, VWCE, CHRM1-AS1, RCOR2, OTUB1, PPP1R14B, PPP1R14B-AS1, RASGRP2, MAJIN, SCYL1, ZNRD2, ENSG00000260233, BBS1, GRK2, CPT1A, CCND1, SHANK2, CNTN5,
LINC02762, UBE4A, KCNJ5, IGSF9B, LINC00940, ENSG00000256902, DYRK4, LTBR, NOP2, BORCS5, LOH12CR2, RERG, SPX, TMTC1, DNM1L, CPNE8, ENSG00000257718, ZNF641, AC090115.1, ADCY6, ADCY6-DT, WNT10B, PRKAG1, ENSG00000257830, IGFBP6,
MAP3K12, HOXC13-AS, HOXC9, HOXC5, MIR615, MBD6, CYP27B1, RASSF3-AS1, LINC02408, ZFC3H1, THAP2, BBS10, GNPTAB, SLC41A2, SVOP, ENSG00000279630, TRAFD1, HECTD4, TESC, ENSG00000258285, SPPL3, ENSG00000286493, RHOF, AC084018.2, RILPL1,
LATS2, ENSG00000225039, VWA8, VWA8-AS1, DNAJC15, GPC5, BIVM-ERCC5, ENSG00000235280, GRTP1, C14orf93, PRKD1, PYGL, TMEM260, LOC124903324, RAB15, TMEM229B, ACOT2, GSC, ENSG00000285205, BCL11B, BEGAIN, ENSG00000289049, ENSG00000259088, TRAF3, AL049840.4,
KIF26A, ENSG00000258748, NUDT14, ENSG00000257622, MTA1, MTA1-DT, LOC105370791, ENSG00000260282, SCG3, RFX7, ALDH1A2, CCNB2, CORO2B, CD276, CLK3, MPI, TMEM266, LINGO1, MINAR1, HOMER2, RAMAC, ADAMTSL3, ZNF710, RN7SL736P, AC123784.1,
LINC02351, ADAMTS17, ALDH1A3, PCSK6, RHBDF1, TBC1D24, LOC101929566, VASN, CDIP1, PPL, AC026458.2, DEXI, UQCRC2, AC092119.2, SCNN1G, ENSG00000260714, ENSG00000280160, KRABD5, GNAO1, GNAO1-DT, CCDC102A, CFAP263, SLC38A7, CIAO2B, CES2,
FBXL9P, TMEM208, WWP2, WDR59, NUDT7, IRF8, SLC7A5, VPS9D1, DPH1, SGSM2, PSMB6, NUP88, RPAIN, MED31, C17orf100, ASGR1, DNAH2, KRABD2, AC135178.4, LRRC75A, AC068418.1, ALDOC, PROCA1, ABHD15, ENSG00000290082,
TP53I13, GOSR1, ENSG00000277511, AP2B1, MRM1, CACNB1, THRA, WIPF2, AC099811.5, AARSD1, CCDC43, ENSG00000279879, ACBD4, GOSR2, ENSG00000261886, ENSG00000262633, COL1A1, CUEDC1, AC015813.4, TLK2, TACO1, PRKAR1A, AC087289.5, EXOC7, ENSG00000279886,
SLC26A11, SGSH, BAIAP2, BAIAP2-DT, PCYT2, RAC3, SLC16A3, MIR8078, ROCK1P1, YES1, AP000894.4, TGIF1, PTPRM, GNAL, SETBP1, FGF22, MED16, RNU6-9, TLE6, TJP3, FSD1, VMAC, ENSG00000267314, TNFSF9, CAMSAP3,
MARCHF2, ZNF561, ZNF561-AS1, LOC124900430, SHFL, EIF3G, ENSG00000167807, FDX2, ZNF441, ZNF491, AC008543.5, ENSG00000213297, ZNF625, MAN2B1, WDR83, HOOK2, NFIX, IL27RA, AC022098.2, ADGRL1, GDF15, MIR3189, HOMER3, ENSG00000269019, ZNF429,
AC010504.1, HPN, FFAR2, LINC00665, ZNF382, ZNF540, ZNF571, RABAC1, PHLDB3, ZNF283, BCL3, RELB, ENSG00000267395, IGFL4, DKKL1, MYH14, ENSG00000269403, ZNF175, ENSG00000289967, ZNF880, ZNF528, ZNF528-AS1, ZNF470, ZNF470-DT, ZNF550,
ENSG00000223751, LINC01115, LRATD1, MYCNOS, DNMT3A, KIF3C, MAPRE3, GALNT14, SLC30A6, SLC30A6-DT, ENSG00000119812, C1D, EMX1, TET3, ST3GAL5, ENSG00000232504, AC092651.3, CREG2, SLC9A2, RABL2A, RPL23AP7, ACTR3-AS1, GLI2, HS6ST1, GRB14,
ERICH2, ENSG00000289296, CIRSR, SCRN3, ENSG00000226363, LINC01116, LINC01117, STK17B, SEPHS1P6, ZDBF2, FASTKD2, MDH1B, FN1, ENSG00000230695, MREG, DNAJB2, DNPEP-AS1, IRS1, AC010735.2, DGKD, SH3BP4, RNPEPL1, BOK, LOC105373974, RAD21L1,
AL117335.1, SMOX, CHGB, ENSG00000182621, TASP1, FRG1CP, ENSG00000291100, TGIF2, TOX2, RBPJL, TP53RK, ENSG00000271784, KCNB1, BCAS4, RBBP8NL, LOC105372710, AL357033.1, TCFL5, PTK6, PCMTD2, LOC102724159, NCAM2, APP-DT, USP16, AF129075.2,
SIM2, AP001432.1, RIPK4, ENSG00000289513, C2CD2, SLC37A1, CECR2, MIR4761, P2RX6, ENSG00000284130, ENSG00000224086, CRYBB2P1, GRK3, GRK3-AS1, TTC28, ENSG00000230866, H1-0, DNAL4, PDGFB, LOC124905119, SYNGR1, ENSG00000261202, PNPLA3, BRD1, PANX2,
MAPK12, ARSA, ENSG00000289244, ENSG00000144455, UBE2E2-DT, NEK10, AC099535.2, ENSG00000272282, ENSG00000186448, ENSG00000233509, ZNF502, ZNF501, CDCP1, FYCO1, ENSG00000288717, CSPG5, GRM2, CADM2, TMEM45A, NECTIN3, ENSG00000242242, LOC105374312, ENSG00000284660, MGLL, COPG1,
CPNE4, UBA5, ACAD11, RAB6B, LOC105374174, PHC3, NCEH1, AC108667.2, PEX5L, CCDC39-AS1, CCDC39, FXR1, ATP11B, ENSG00000240063, FAM131A, MCF2L2P1, ST6GAL1, TPRG1, ENSG00000234076, GMNC, FGF12, ENSG00000214145, ENSG00000290762, ENSG00000251535, AFAP1,
LOC389199, NKX3-2, TBC1D1, KCTD8, ATP10D, ENSG00000286294, SLC4A4, HERC6, LAMTOR3, ETNPPL, SPRY1, ANKRD50, INPP4B, GUCY1B1, DDX60L, SAP30, DCTD, ENSG00000286256, PDLIM3, FAM149A, NSUN2, ROPN1L, ENSG00000250600, MARCHF11, LOC124900957,
ENSG00000290548, AC025754.1, GHR, RAB3C, RGS7BP, ENSG00000229666, KGD4, TMEM171, ENSG00000251604, ENSG00000289462, AC104123.1, STARD4, STARD4-AS1, SEMA6A, SEMA6A-AS2, FSTL4, TCF7, PITX1-AS1, ENSG00000288892, TAF7, ENSG00000288095, GALNT10, CYFIP2, SLU7, HMMR,
NUDCD2, ENSG00000253978, SH3PXD2B, ENSG00000253445, MSX2, UNC5A, AC106795.3, NHP2, ENSG00000289726, ZNF879, TUBB2A, SLC22A23, ENSG00000270504, PXDC1, DSP, DSP-AS1, ENSG00000271888, JARID2-AS1, MRS2, H2BC8, HCG11, H3C11, ZSCAN16, AL358933.1, ZSCAN16-AS1,
ZSCAN9, GABBR1, C6orf47, DDAH2, VARS1, PPT2-EGFL8, LOC100507547, ENSG00000285085, TAP2, ENSG00000250264, HCG25, ENSG00000289975, FRS3, ENSG00000124593, PRICKLE4, RPL7L1, CUL7, DRC5, AL356776.2, TTK, ENSG00000213204, CFAP206, ANKRD6, TBC1D32, SLC2A12,
STXBP5, RAET1L, PPP1R14C, SMOC2, DLL1, PSMB1, TTYH3, AC006483.2, FSCN1, ENSG00000235944, ENSG00000291099, ENSG00000290835, ICA1, ENSG00000229970, ENSG00000244239, SCIN, SP8, GSDME, HOXA11, HOXA11-AS, COBL, ENSG00000223475, LOC101928401, ENSG00000239985, CCT6A3P,
ENSG00000289108, FZD9, POM121C, SRRM3, GSAP, GNAI1, STEAP4, DYNC1I1, BRI3, TRAPPC14, PMS2P1, ENSG00000272752, ENSG00000290682, AC092849.2, PCOLCE-AS1, ENSG00000235354, UBE2H, ENSG00000244036, ZC3HC1, ENSG00000273297, GSTK1, ZYX, FAM131B-AS2, ACTR3C, LRRC61,
SMARCD3, ENSG00000239911, EN2-DT, EN2, TDRP, ERICH1, FAM86B1, AC145124.1, ENSG00000284746, ENSG00000284724, MICU3, ENSG00000289225, PDGFRL, LZTS1, FHIP2B, PDLIM2, KAT6A, AC084082.1, PPP1R42, SLCO5A1, SLCO5A1-AS1, CALB1, ESRP1, ANKRD46, TMEM74,
SAMD12, ENSG00000281641, TNFRSF11B, AGO2, LYNX1-SLURP2, ENSG00000181135, ENSG00000254973, RPL7AP47, SH3GL2, DMRTA1, SUGT1P1, AL356489.1, ARID3C, TESK1, PGM5P2, CDK20, NXNL2, SEMA4D, DIRAS2, WNK2, AL161729.2, ENSG00000159712, TMEFF1, PLPPR1, PTGR1
